Structure: AFDR
Species: Caenorhabditis remanei
Database: WormBase anatomy annotations
Description: Amphid finger cell, neuron associated with amphid sheath
Identifier: WBbt:0003991
Parent terms: is a lateral ganglion right neuron; is a AFD; is a head neuron; is a embryonic cell; part of amphid right sensillum

Genes expressed here (2):
- Cre-gcy-18.1: WBPaper00046365
- Cre-gcy-8: WBPaper00046365
